Transcription factor: PITX1 (paired like homeodomain 1)
Species: Homo sapiens
Database: ChEA3 tissue library, skin
Content: genes co-expressed with the factor in samples of this tissue

Co-expressed genes (300):
GPR35, USF1, RPS3AP46, CELF4, CTD-2062F14.2, GBP1P1, EMX2, SLC25A48, SIAE, CELF5, HMGN1P14, MTHFD2P1, ZNF414, ZNF688, ADRB1, SULT1A1, LYPD4, SYT12, RP11-93O17.2, FAM110D, GCM1, DPP6, RP11-451G4.2, DAW1, LRRC37A,
MYOG, GPR85, EFR3B, ABC7-42418200C9.1, SCUBE1, ARHGAP44, LMO3, RP11-43P5.1, CDKL1, PPM1N, PPIL6, BCDIN3D, UBTFL11, UBTFL9, RPGRIP1, PTGIR, ZNF66, TIMM50, MIA2, AC091493.1, HES7, FGF8, TBR1, RHOXF2B, CNKSR2,
PCNX2, C16orf54, RP11-628J14.1, PDGFA, CD3G, RP11-113I24.1, AC008686.1, ELAVL3, MON1B, MYO3B, FOXB1, KXD1, RNASEH2B, TMC5, CFAP157, RP4-569D19.5, NIFKP4, MIR9-1HG, SERAC1, RHD, DCUN1D3, HTATSF1P1, MMACHC, PCSK6, CHST5,
LRRC4C, RPS2P45, SYCP3, HINT3, FGF18, OPRK1, CDC42SE1, RP5-928E24.4, AC004386.4, CTC1, GRIA4, TRIM72, KLLN, DPP9, PRYP2, PCDHB1, C9orf78, ZNF578, AFMID, SUZ12P1, DLX6, RP5-994D16.11, PIGX, LLNLF-187D8.1, CSF2RA,
ANKRD13D, PGBD4, SHOX, PCDH17, AC069157.1, CACNA1E, SFI1, ALG14, GDE1, TRIM41, HOOK2, CAMK2B, IGKV2OR2-10, CEL, GDPGP1, IL1RAPL1, RP11-473E1.1, GRM3, AC007742.3, ELOCP26, KCNJ3, RP11-404J24.1, RP1-169P22.2, RP11-843B15.1, IGLVIV-53,
RP5-905H7.4, RP11-408E5.8, RP11-154D6.2, RP11-716D19.1, RP11-359P18.5, PPIAL4G, RP11-66B24.3, RP11-350G24.2, SIX3, DOK2, PCDHGB6, MARVELD3, EIF4BP9, CRB1, RP11-370P15.1, SDC3, IGHVII-53-1, NMTRS-TGA3-1, RP11-468N14.8, AC005042.1, AC006499.9, AC008622.1, AC009121.1, AC011380.1, AC012363.1,
AC016734.1, AC018902.1, AC022210.1, AC026449.1, AC055866.1, AC063956.1, AC063956.2, AC069499.1, AC073130.2, AC104581.1, AC105009.1, AL138751.1, AL158839.1, AL162426.1, AL356135.1, AP001888.1, CH17-184J24.2, CH17-184J24.3, CH17-184J24.4, CH17-220P3.1, CH17-220P3.2, CH17-220P3.3, CR759815.1, CR847794.1, CT476828.15,
CT476828.7, CT476828.8, GU182339.6, GU182343.5, GU182351.11, GU182354.3, GU182354.5, GU182358.3, IGHD1-1, IGHD1-14, IGHD1-20, IGHD1-26, IGHD1-7, IGHD1OR15-1A, IGHD1OR15-1B, IGHD2-21, IGHD4-11, IGHD4-17, IGHD4-23, IGHD4-4, IGHD4OR15-4A, IGHD4OR15-4B, IGHD5-12, IGHD5-18, IGHD5-24,
IGHD5-5, IGHD5OR15-5A, IGHD5OR15-5B, IGHD6-13, IGHD6-19, IGHD6-25, IGHD6-6, IGHD7-27, IGHV1OR16-2, IGHVIII-22-2, REXO1L10P, RP1-66C13.2, RP11-145M9.2, RP11-147B8.3, RP11-157B13.10, RP11-23E10.5, RP11-324E6.8, RP11-32B5.4, RP11-483E23.12, RP11-536P16.11, RP6-166C19.17, RP6-166C19.18, RP6-166C19.20, RP6-166C19.23, SPDYE13,
TRBD1, TRDD1, TRDD2, TRDD3, USP9YP24, VN1R105P, WI2-1043J20.1, XXBAC-BCX105G6.11, GU182352.6, RP11-395E19.5, RP11-1437A8.2, AC010518.3, CTD-2057D4.2, RP11-76H14.5, IGHVII-67-1, RP11-529J17.5, REXO1L9P, RP11-586K12.5, TRIM60P10Y, IGHD3OR15-3A, IGHD3OR15-3B, RP11-373F14.1, USP9YP16, DNAJC19P2, RP4-655C5.7,
AL049872.1, AC008641.1, NUP210P2, CTD-3216D2.4, IGHVIII-26-1, ELOCP10, ELOCP34, RP11-413N13.1, AC010518.2, AC006445.1, RP11-989E6.1, ELOCP12, ELOCP6, IGHVIII-67-2, USP9YP33, IGHVIII-67-3, GU182338.2, TSPY16P, RAB9AP5, LL22NC03-102D1.16, RP11-726G23.8, RP1-81D8.6, IGLVVII-41-1, ZSWIM1, RP11-334E6.2,
SLC25A1P2, RP1-37N7.7, GU182353.5, YWHAEP2, RP11-5K16.3, RP11-598G2.1, RP11-27G13.5, IGHVIII-5-1, RP11-147B8.2, RP11-536C10.22, RP11-144A16.5, KRT18P53, IGLV3-31, IGLVI-42, AC137675.1, RP11-272G22.1, UBDP1, TSPY23P, IGHVIII-25-1, GNG5P1, AC098784.1, GU182343.7, RP11-373F14.2, AC126407.1, XXBAC-B33L19.10
